# PD091223

Organism: Homo sapiens
Source: Probes & Drugs

Targets (4):
- OPRD1 (opioid receptor delta 1): cellular pActivity 5.79
- OPRK1 (opioid receptor kappa 1): cellular pActivity 7.31
- OPRL1 (opioid related nociceptin receptor 1): cellular pActivity 9.05
- OPRM1 (opioid receptor mu 1): cellular pActivity 7.02
